hypothalamus subparaventricular zone
Mus musculus, Alliance of Genome Resources curated wild-type expression

Identifier: EMAPA:36775
Parent terms: part of hypothalamus periventricular region
Aspect: anatomical structure

Genes expressed here (2):
- Npy1r (neuropeptide Y receptor Y1): (TS28, RNA in situ) PMID:9722158
- Npy2r (neuropeptide Y receptor Y2): (TS28, RNA in situ) PMID:9722158
